Organism: Gallus gallus
Source: miEAA, miRBase Seed family mature

microRNAs (1):
gga-miR-1722-3p

microRNA set: AGAGCAU
